GO term: dicarboxylic acid transport
Species: Pseudomonas aeruginosa PAO1
Database: Gene Ontology annotations
Description: The directed movement of dicarboxylic acids into, out of or within a cell, or between cells, by means of some agent such as a transporter or pore.
Identifier: GO:0006835
Parent terms: is a carboxylic acid transport
Child terms with annotated genes: C4-dicarboxylate transport (9); L-glutamate import (4); malonic acid transport (1)
Aspect: biological process
Evidence codes: IBA biological aspect of ancestor; IEA electronic annotation; IMP mutant phenotype

Genes annotated directly (4):
- dctA (C4-dicarboxylate transport protein): involved in, IMP PMID:21725012; IEA
- gltP (glutamate/aspartate:proton symporter): involved in, IEA; IBA
- PA0119 (C4-dicarboxylate transporter DctA): involved in, IEA
- PA5530 (MFS dicarboxylate transporter): involved in, IMP PMID:24794562

Further genes annotated to more specific terms (12):
PA1341 PA5169 PA4616 PA0885 PA5168 PA1340 PA1339 PA0216 PA5167 PA0884 gltS PA3780
